Organism: Homo sapiens
Source: DisGeNET, all sources
Class: Disease or Syndrome

Score 0.3 or more (36):
TNFSF13, VAV3, CARD9, AGT, ACE, TGFB1, CFHR3, HLA-DQB1, CFHR1, ST6GALNAC2, SPRY2, TIMP1, C1QA, C1QB, C2, CD44, DEFA5, GPR183, FOXM1, LAIR1, MAN2B1, PLAU, CCL2, SCGB1A1, LAPTM5,
PRC1, AURKB, CD163, LHFPL2, MERTK, HPSE, VSIG4, CORO1C, SLC43A3, KIF15, MS4A6A

Score 0.1 to 0.3 (29):
- TNFSF13B (TNF superfamily member 13b)
- FAS (Fas cell surface death receptor)
- B4GALT1 (beta-1,4-galactosyltransferase 1)
- CFH (complement factor H)
- MMP14 (matrix metallopeptidase 14)
- WAS (WASP actin nucleation promoting factor)
- TNFSF14 (TNF superfamily member 14)
- HLA-DRB1 (major histocompatibility complex, class II, DR beta 1)
- HLA-A (major histocompatibility complex, class I, A)
- HLA-B (major histocompatibility complex, class I, B)
- ST6GAL1 (ST6 beta-galactoside alpha-2,6-sialyltransferase 1)
- MTMR3 (myotubularin related protein 3)
- ITGAX (integrin subunit alpha X)
- ACCS (1-aminocyclopropane-1-carboxylate synthase homolog (inactive))
- HORMAD2 (HORMA domain containing 2)
- AGTR1 (angiotensin II receptor type 1)
- HLA-DPB2 (major histocompatibility complex, class II, DP beta 2 (pseudogene))
- IGHA1 (immunoglobulin heavy constant alpha 1)
- IL1B (interleukin 1 beta)
- IL6 (interleukin 6)
- PSMB8 (proteasome 20S subunit beta 8)
- REN (renin)
- TNF (tumor necrosis factor)
- MPDU1 (mannose-P-dolichol utilization defect 1)
- ACOXL (acyl-CoA oxidase like)
- C1GALT1 (core 1 synthase, glycoprotein-N-acetylgalactosamine 3-beta-galactosyltransferase 1)
- IGAN1 (IgA nephropathy)
- TNFSF12-TNFSF13 (TNFSF12-TNFSF13 readthrough)
- HORMAD2-AS1 (HORMAD2 and MTMR3 antisense RNA 1)

Score below 0.1, mostly text-mined (391):
FCAR TLR9 IFNG IL4 SERPINB7 IL10 TLR4 NPHS2 C1GALT1C1 ALB IGF1 IL1A IL1RN C3 FN1 NOS3 CDR3 NLRP3 CD14 CD19 CD79A CYP11B2 FCGR3A FCGR3B CXCL8
MBL2 MIR146A MIR148B LOC102723407 LOC102724971 ACTN4 APOE BCL2 C5AR1 MS4A1 CD68 EDN1 HLA-DQA1 ICAM1 MMP9 SERPINE1 PDGFB PPARG MAPK1 RELA SELL STAT4 SYK SYT1 VEGFA
RAPGEF5 ANP32B HAVCR1 KRT20 AICDA GORASP1 WNK1 CFHR5 MIR192 MIR205 ABO ADD1 ADM AGTR2 FASLG ATR AVP C5 CCR5 CCR6 CCN2 CTNNB1 CX3CR1 DCN EGF
EPHB2 ESAT FCGRT FDX1 FOS GNAO1 CXCL1 HLA-DPB1 HLA-DQB2 HLA-DRA HMOX1 ID2 IFNA1 IFNA13 IGFBP7 IGHMBP2 JCHAIN IL5 IL5RA IL17A IL18 MEST MIF MMP7 NOS2
PIK3CA PIK3CB PIK3CD PIK3CG MAPK3 PTEN PLAAT4 RPS6KB1 CCL5 SELE SLC3A1 SMN1 SMN2 SPP1 TRBV20OR9-2 TFRC TLR1 TLR3 TP53 FOSL1 HBHR TNFRSF6B KL CCL27 PLA2R1
CABIN1 TSLP FCRL3 MUC20 MIRLET7B MIR21 MIR29C ACACA ACTB ACYP2 ADD2 PARP1 JAG1 ALOX5 ANGPT2 RHOA SERPINC1 AZU1 BACH1 CCND1 BCL2L1 BCR BDNF BGN BID
BLK BSG C4BPA C4BPB VPS51 DDR1 CASP1 CASP3 CASP8 CASP9 CD27 CD80 CD86 CD37 CD63 CDKN1B CDKN1C CHGA CLU CMA1 CCR4 CNR1 COL4A2 COL4A5 KLF6
CP CRK CRP MAPK14 CST3 CTLA4 CYP19A1 CYP21A2 CD55 DEFA3 DNMT1 ECM1 EGFR EIF4G1 ELANE EPHX2 F2RL1 FABP1 FBN1 FCGR2A FCGR2B FOSB FOSL2 MTOR GAPDH
GATA3 GNB3 GOLGA2 CCR10 NR3C1 HGF UBE2K HLA-DPA1 HMGB2 NR4A1 HPT HSPG2 TNC IFI27 IGFBP1 IKBKB IL2 CXCR2 IL16 INS IRF5 ITGAM STT3A JAK3 LCN2
LMAN1 LPA LPP LRP2 LTA LTBR SMAD2 SMAD4 MAP6 MBP CD46 MEFV MMP2 MPG MPV17 MT-ATP6 MTM1 MTR MUC1 MX1 MYD88 MYH9 NEU1 NGF NGFR
NOTCH1 NPY NOTCH3 NPPC NTRK1 PCNA PDGFA PIGR PLA2G1B POMC PON1 PTH PTPRC PTX3 RGS1 RHO CCL19 CCL20 CCL21 XCL1 SPG7 SPN SST STAT1 STAT6
TFF3 TGFA TIMP2 TLR2 TNFRSF1B TOP1 TPM1 TRAF1 HSP90B2P TXN UBC UBE2L3 UMOD VCAM1 VDR EZR VIP BEST1 VWF YWHAZ IL1R2 PLA2G7 AIMP2 ARHGEF5 UBL4A
APOL1 SOCS1 PDE5A TNFRSF10D PER2 TIMELESS USP14 USP2 MYOM2 ADIPOQ GRAP2 GDF15 BMS1 RASGRP1 OPTN CIB2 CIB1 AHSA1 POSTN APOBEC2 B4GALT7 SYNPO ELL2 HECW1 DDN
PHLDB1 TNFRSF13B CD2AP PPP1R15A RNF19A SNED1 POLDIP2 SLC17A5 LAMP3 DKK3 TRAC BLNK IL22 FOXP3 TNFRSF12A GDE1 GNG2 ANKRD16 PXK VPS50 ENAH APOM PDGFC IL22RA1 IL21
ACE2 NTN4 IFIH1 TNS3 CHPF VTCN1 AGBL2 MYCT1 TLR10 QTRT1 NLRC5 HAVCR2 FCRLB RBM45 IL23R PLB1 PEBP4 CLEC14A FDCSP LINC01193 HELT MIR150 MIR155 MIR17 MIR199A1
MIR199A2 MIR200B MIR204 MIR214 MIR215 MIR30A MIR133B MIR135B MIR425 DEFA1A3 MIR555 MIR590 CCR2 MIR374B MIR365B IGAN2

Disease: IGA Glomerulonephritis
UMLS: C0017661
